Bacillus subtilis subsp. subtilis str. 168: curated Gene Ontology annotations (part 2 of 6)
Source: UniProt-GOA
Evidence codes: EXP inferred from experiment; IDA direct assay; IEP expression pattern; IGC genomic context; IGI genetic interaction; IMP mutant phenotype; IPI physical interaction; ISA sequence alignment; ISS sequence or structural similarity; NAS non-traceable author statement; TAS traceable author statement

L-cysteine biosynthetic process (biological process, GO:0019344)
- cysE (Serine acetyltransferase): involved in, IMP PMID:17056751
- mccA (O-acetylserine dependent cystathionine beta-synthase): involved in, IDA PMID:17056751
- cysK: involved in, IDA PMID:17056751

L-glutamine biosynthetic process (biological process, GO:1901704)
- glnA: involved in, IMP PMID:8093698

L-homocysteine catabolic process (biological process, GO:0043418)
- mccB (Cystathionine gamma-lyase): involved in, IDA PMID:17056751

L-lysine biosynthetic process (biological process, GO:0009085)
- ykuR (N-acetyldiaminopimelate deacetylase): involved in, ISS

L-methionine biosynthetic process (biological process, GO:0071265)
- hom: involved in, ISS

L-methionine catabolic process (biological process, GO:0009087)
- cysE: involved in, IMP PMID:17056751
- cysK: involved in, IMP PMID:17056751

L-proline catabolic process (biological process, GO:0006562)
- fadM (Proline dehydrogenase 1): involved in, ISS
- putB (Proline dehydrogenase 2): involved in, IDA PMID:22139509

L-serine biosynthetic process (biological process, GO:0006564)
- serB (Phosphoserine phosphatase): involved in, IMP PMID:28189581

L-threonine biosynthetic process (biological process, GO:0009088)
- hom: involved in, ISS

L-threonine metabolic process (biological process, GO:0006566)
- ilvA (L-threonine dehydratase biosynthetic IlvA): involved in, ISS

L-tryptophan biosynthetic process (biological process, GO:0000162)
- pabA (Aminodeoxychorismate/anthranilate synthase component 2): involved in, IMP PMID:4622231

N-acetylglucosamine catabolic process (biological process, GO:0006046)
- nagA (N-acetylglucosamine-6-phosphate deacetylase): involved in, IDA PMID:14557261

NADP+ biosynthetic process (biological process, GO:0006741)
- ppnKA (NAD kinase 1): involved in, IDA PMID:12897004

acetoin catabolic process (biological process, GO:0045150)
- acuA (Acetoin utilization protein AcuA): involved in, IGI with UniProtKB:P39066, UniProtKB:P39067 PMID:7934817

acetyl-CoA biosynthetic process (biological process, GO:0006085)
- acsA (Acetyl-coenzyme A synthetase): involved in, IDA PMID:19136592; involved in, IDA PMID:40089509; involved in, IDA PMID:16855235

aerotaxis (biological process, GO:0009454)
- hemAT (Heme-based aerotactic transducer HemAT): involved in, IDA PMID:10676961

allantoin catabolic process (biological process, GO:0000256)
- pucF: involved in, IDA PMID:11344136

amino acid metabolic process (biological process, GO:0006520)
- thiO (Glycine oxidase): involved in, IDA PMID:11744710
- gudB (Cryptic catabolic NAD-specific glutamate dehydrogenase GudB): involved in, IMP PMID:18326565
- rocG (Catabolic NAD-specific glutamate dehydrogenase RocG): involved in, IMP PMID:18326565

antibiotic biosynthetic process (biological process, GO:0017000)
- ntdC (Glucose-6-phosphate 3-dehydrogenase): involved in, IDA PMID:23586652
- bacB (H2HPP isomerase): involved in, IDA PMID:22765234
- bacA (Prephenate decarboxylase): involved in, IDA PMID:22765234
- ntdA (3-oxo-glucose-6-phosphate:glutamate aminotransferase): involved in, IDA PMID:23586652
- bacG (NADPH-dependent reductase BacG): involved in, IDA PMID:22765234
- bacF (Transaminase BacF): involved in, IDA PMID:22765234; involved in, IDA PMID:20052993
- ntdB (Kanosamine-6-phosphate phosphatase): involved in, IDA PMID:23586652

arginine metabolic process (biological process, GO:0006525)
- rocE (Amino-acid permease RocE): involved in, IDA PMID:7540694
- rocD (Ornithine aminotransferase): involved in, IDA PMID:7540694
- rocR (Transcriptional activator RocR): involved in, IDA PMID:7540694
- rocF (Arginase): involved in, IDA PMID:7540694

asymmetric cell division (biological process, GO:0008356)
- spo0A (Stage 0 sporulation protein A): involved in, IGI with UniProtKB:O34814 PMID:18573177
- ftsX: involved in, IGI with UniProtKB:O34814 PMID:18573177
- ftsE: involved in, IMP PMID:18573177

bacterial-type flagellum assembly (biological process, GO:0044780)
- fliJ (Flagellar FliJ protein): involved in, IMP PMID:25313396
- fliM (Flagellar motor switch protein FliM): involved in, IMP PMID:25313396
- flhA (Flagellar biosynthesis protein FlhA): involved in, IMP PMID:25313396
- flgG (Flagellar basal-body rod protein FlgG): involved in, IMP PMID:25313396
- fliF (Flagellar M-ring protein): involved in, IMP PMID:25313396
- fliP (Flagellar biosynthetic protein FliP): involved in, IMP PMID:25313396
- fliR (Flagellar biosynthetic protein FliR): involved in, IMP PMID:25313396
- flhB (Flagellar biosynthetic protein FlhB): involved in, IMP PMID:25313396
- flgC (Flagellar basal-body rod protein FlgC): involved in, IMP PMID:25313396
- flgB (Flagellar basal body rod protein FlgB): involved in, IMP PMID:25313396
- fliY (Flagellar motor switch phosphatase FliY): involved in, IMP PMID:25313396
- fliK (Probable flagellar hook-length control protein): involved in, IMP PMID:25313396
- fliI (Flagellum-specific ATP synthase): involved in, IMP PMID:25313396
- fliE (Flagellar hook-basal body complex protein FliE): involved in, IMP PMID:25313396
- fliH (Probable flagellar assembly protein FliH): involved in, IMP PMID:25313396
- fliG (Flagellar motor switch protein FliG): involved in, IMP PMID:25313396
- fliQ (Flagellar biosynthetic protein FliQ): involved in, IMP PMID:25313396

bacterial-type flagellum-dependent swarming motility (biological process, GO:0071978)
- sigD (RNA polymerase sigma-D factor): involved in, IMP PMID:25313396
- fliJ: involved in, IMP PMID:25313396
- fliM: involved in, IMP PMID:25313396
- flhA: involved in, IMP PMID:25313396
- flhO (Flagellar hook-basal body complex protein FlhO): involved in, IMP PMID:22730131
- flgG: involved in, IMP PMID:25313396
- cheA (Chemotaxis protein CheA): involved in, IMP PMID:25313396
- cheY (Chemotaxis protein CheY): involved in, IMP PMID:25313396
- fliF: involved in, IMP PMID:25313396
- swrB (Swarming motility protein SwrB): involved in, IMP PMID:25313396
- fliP: involved in, IMP PMID:25313396
- fliR: involved in, IMP PMID:25313396
- flhB: involved in, IMP PMID:25313396
- flgC: involved in, IMP PMID:25313396
- swrD (Swarming motility protein SwrD): involved in, IMP PMID:29061663; involved in, IMP PMID:25313396
- flgB: involved in, IMP PMID:25313396
- fliY: involved in, IMP PMID:25313396
- fliK: involved in, IMP PMID:25313396; involved in, IMP PMID:22730131
- fliI: involved in, IMP PMID:25313396
- fliW (Flagellar assembly factor FliW): involved in, IMP PMID:16936039; involved in, IMP PMID:21895793
- fliE: involved in, IMP PMID:25313396
- fliH: involved in, IMP PMID:25313396
- fliG: involved in, IMP PMID:25313396
- ylxG (FlaA locus uncharacterized protein YlxG): involved in, IMP PMID:25313396
- fliQ: involved in, IMP PMID:25313396

bacteriocin biosynthetic process (biological process, GO:0030152)
- sunS (SPbeta prophage-derived glycosyltransferase SunS): involved in, IDA PMID:21196935

bacteriocin immunity (biological process, GO:0030153)
- sunI: involved in, IDA PMID:19047653

biotin biosynthetic process (biological process, GO:0009102)
- bioI (Biotin biosynthesis cytochrome P450): involved in, IDA PMID:11368323
- kbl (8-amino-7-oxononanoate synthase 1): involved in, ISS

butanediol catabolic process (biological process, GO:0034078)
- acuA: involved in, IGI with UniProtKB:P39066, UniProtKB:P39067 PMID:7934817

calcium ion transmembrane transport (biological process, GO:0070588)
- chaA: involved in, IDA PMID:19543710

calcium ion transport (biological process, GO:0006816)
- calJ: involved in, IDA PMID:30930064

carbohydrate metabolic process (biological process, GO:0005975)
- yvdM (Beta-phosphoglucomutase): involved in, ISS

carbon catabolite repression of transcription (biological process, GO:0045013)
- ccpN (Transcriptional repressor CcpN): involved in, IMP PMID:15720552

carbon catabolite repression of transcription by glucose (biological process, GO:0045014)
- acuA: involved in, IDA PMID:7913927

carbon fixation (biological process, GO:0015977)
- mtnW (2,3-diketo-5-methylthiopentyl-1-phosphate enolase): NOT involved in, IDA PMID:14551435

cardiolipin biosynthetic process (biological process, GO:0032049)
- clsA (Major cardiolipin synthase ClsA): involved in, IMP PMID:14973018
- clsB (Minor cardiolipin synthase ClsB): involved in, IMP PMID:14973018

cell division (biological process, GO:0051301)
- ftsZ: involved in, IMP PMID:18573169; involved in, EXP PMID:22298780

cell killing (biological process, GO:0001906)
- sdpC: involved in, IDA PMID:20805502

cell redox homeostasis (biological process, GO:0045454)
- brxC (Monothiol bacilliredoxin BrxC): involved in, IDA PMID:33722570
- brxA (Bacilliredoxin BrxA): involved in, IMP PMID:24313874
- brxB (Bacilliredoxin BrxB): involved in, IMP PMID:24313874

cell septum assembly (biological process, GO:0090529)
- spo0A: involved in, IGI with UniProtKB:O34814 PMID:18573177
- dynA: involved in, IMP PMID:23249255
- sepF (Cell division protein SepF): involved in, IMP PMID:16420366
- ftsX: involved in, IGI with UniProtKB:O34814 PMID:18573177
- ftsE: involved in, IMP PMID:18573177

cellular response to cold (biological process, GO:0070417)
- fabI (Enoyl-[acyl-carrier-protein] reductase [NADH] FabI): involved in, IEP PMID:8755892

cellular response to glucose stimulus (biological process, GO:0071333)
- glpP (Glycerol uptake operon antiterminator regulatory protein): involved in, IDA PMID:9595668; involved in, IMP PMID:8825777

cellular response to inositol (biological process, GO:1902141)
- iolX (scyllo-inositol 2-dehydrogenase (NAD(+))): involved in, IDA PMID:20133360

cellular response to iron ion (biological process, GO:0071281)
- dhbA (2,3-dihydro-2,3-dihydroxybenzoate dehydrogenase): involved in, IDA PMID:10400588
- ycgT (Ferredoxin--NADP reductase 1): involved in, IDA PMID:16672620

cellular response to nitrogen levels (biological process, GO:0043562)
- glnA: involved in, IDA PMID:11719184
- tnrA (HTH-type transcriptional regulator TnrA): involved in, IMP PMID:11719184

cellular response to peptidoglycan (biological process, GO:0071224)
- prkC: involved in, IMP PMID:18984160

cellular response to streptomycin (biological process, GO:0071239)
- aadK: involved in, IDA PMID:3137862; involved in, IDA PMID:17609790; involved in, IMP PMID:8293959

chemotaxis (biological process, GO:0006935)
- cheW (Chemotaxis protein CheW): involved in, IGI with UniProtKB:P37599 PMID:8169224
- cheV (Chemotaxis protein CheV): involved in, IGI with UniProtKB:P39802 PMID:8169224
- fliY: involved in, IMP PMID:12920116

chemotaxis to oxidizable substrate (biological process, GO:0042333)
- cheW: involved in, IMP PMID:1601874

chorismate metabolic process (biological process, GO:0046417)
- aroH (Chorismate mutase AroH): involved in, IDA PMID:2105742

chromosome segregation (biological process, GO:0007059)
- spo0J: involved in, IMP PMID:8071208

dUMP biosynthetic process (biological process, GO:0006226)
- yosS: involved in, IDA PMID:15939294

dUTP catabolic process (biological process, GO:0046081)
- yosS: involved in, IDA PMID:15939294

defense response to Gram-positive bacterium (biological process, GO:0050830)
- sunA: involved in, IDA PMID:21196935

dephosphorylation (biological process, GO:0016311)
- fliY: involved in, IMP PMID:12920116
- serB: involved in, IDA PMID:28189581

double-strand break repair (biological process, GO:0006302)
- recF: involved in, IMP PMID:15186413
- recN: involved in, IMP PMID:15186413
- recO: involved in, IDA PMID:15186413

fatty acid elongation (biological process, GO:0030497)
- fabI: involved in, IDA PMID:11007778
- fabL (Enoyl-[acyl-carrier-protein] reductase [NADPH] FabL): involved in, IDA PMID:11007778

fatty acid oxidation (biological process, GO:0019395)
- cypB (Bifunctional cytochrome P450/NADPH--P450 reductase 2): involved in, IDA PMID:15122913
- cypD (Bifunctional cytochrome P450/NADPH--P450 reductase 1): involved in, IDA PMID:15122913

formate oxidation (biological process, GO:0015944)
- fdhE: involved in, IDA PMID:34748728
- forE: involved in, IDA PMID:34748728; involved in, IDA PMID:40855134
- fdhD: involved in, IDA PMID:34748728
- forC: involved in, IDA PMID:34748728; involved in, IDA PMID:40855134

fructose 1,6-bisphosphate metabolic process (biological process, GO:0030388)
- glpX (Fructose-1,6-bisphosphatase class 2): involved in, IMP PMID:19270101

gluconeogenesis (biological process, GO:0006094)
- gapB (Glyceraldehyde-3-phosphate dehydrogenase 2): involved in, IMP PMID:10799476
- glpX: involved in, IMP PMID:19270101

glycerol metabolic process (biological process, GO:0006071)
- glpP: involved in, IDA PMID:9595668; involved in, IDA PMID:9493382; involved in, IMP PMID:4368746
- glpK (Glycerol kinase): involved in, ISS

glycerophospholipid biosynthetic process (biological process, GO:0046474)
- pcrB (Heptaprenylglyceryl phosphate synthase): involved in, IDA PMID:21761520

glycine betaine transport (biological process, GO:0031460)
- opuD (Glycine betaine transporter OpuD): involved in, IMP PMID:8752321

glycolytic process (biological process, GO:0006096)
- gapA (Glyceraldehyde-3-phosphate dehydrogenase 1): involved in, IMP PMID:10799476

heme A biosynthetic process (biological process, GO:0006784)
- ctaA: involved in, TAS PMID:30397130

inositol catabolic process (biological process, GO:0019310)
- iolX: involved in, IMP PMID:20133360

lipid catabolic process (biological process, GO:0016042)
- lipC (Spore germination lipase LipC): involved in, IDA PMID:17220230

lipoate biosynthetic process (biological process, GO:0009107)
- lipL (Octanoyl-[GcvH]:protein N-octanoyltransferase): involved in, IDA PMID:21338421; involved in, IMP PMID:21338420
- gcvH (Glycine cleavage system H protein): involved in, IMP PMID:21338421
- lipA (Lipoyl synthase): involved in, IGI PMID:19820084
- lipM (Octanoyltransferase LipM): involved in, IMP PMID:21338420

mRNA catabolic process (biological process, GO:0006402)
- rae1 (Ribosome-associated endoribonuclease 1): involved in, IMP PMID:28363943

mRNA processing (biological process, GO:0006397)
- rnjB (Ribonuclease J2): involved in, IDA PMID:15831787
- rnjA (Ribonuclease J1): involved in, IDA PMID:15831787

menaquinone biosynthetic process (biological process, GO:0009234)
- menC (o-succinylbenzoate synthase): involved in, IGC PMID:8566759
- menF (Isochorismate synthase MenF): involved in, IGC PMID:8566759
- hepT (Heptaprenyl diphosphate synthase component 2): involved in, IMP PMID:9720033
- menB (1,4-dihydroxy-2-naphthoyl-CoA synthase): involved in, IGC PMID:8566759
- hepS (Heptaprenyl diphosphate synthase component 1): involved in, IMP PMID:9720033

monoatomic ion transport (biological process, GO:0006811)
- feuB: involved in, IEP PMID:10913079

negative regulation of DNA-templated DNA replication initiation (biological process, GO:0032297)
- era (GTPase Era): involved in, IDA PMID:12427945
- yqeH (Uncharacterized protein YqeH): involved in, IDA PMID:12427945

negative regulation of DNA-templated transcription (biological process, GO:0045892)
- glnA: involved in, IDA PMID:11719184
- abrB (Global transition state regulator AbrB): involved in, IDA PMID:18978066
- pchR (HTH-type transcriptional regulator PchR): involved in, IMP PMID:27542896
- yvaP: involved in, EXP PMID:20639328; involved in, IEP PMID:20639328
- sinR (HTH-type transcriptional regulator SinR): involved in, IMP PMID:18978066
- yodB: involved in, EXP PMID:20639328; involved in, IEP PMID:20639328; involved in, IEP PMID:17158660
- zur: involved in, IEP PMID:19648245; involved in, IEP PMID:12426338; involved in, EXP PMID:19648245
- hrcA (Heat-inducible transcription repressor HrcA): involved in, IMP PMID:8576042
- ohrR (Organic hydroperoxide resistance transcriptional regulator): involved in, IDA PMID:24313874; involved in, IMP PMID:11418552
- ccpA: involved in, IMP PMID:27542896; involved in, IEP PMID:12100558
- fur: involved in, IMP PMID:9701813; involved in, EXP PMID:21873409; involved in, IDA PMID:10400588
- salA (Iron-sulfur cluster carrier protein): involved in, IMP PMID:15126467

negative regulation of acetyl-CoA biosynthesis (biological process, GO:0140391)
- srtN (NAD-dependent protein deacetylase): involved in, IDA PMID:19136592
- acuA: involved in, IDA PMID:40089509; involved in, IDA PMID:16855235

negative regulation of bacterial-type flagellum-dependent cell motility (biological process, GO:1902201)
- motI: involved in, IMP PMID:29196522

negative regulation of gene expression (biological process, GO:0010629)
- sinR: involved in, IMP PMID:15661000

negative regulation of protein polymerization (biological process, GO:0032272)
- minC (Septum site-determining protein MinC): involved in, IDA PMID:23577149

negative regulation of sporulation (biological process, GO:0043939)
- paiA (Spermidine/spermine N(1)-acetyltransferase): involved in, IMP PMID:2108124

negative regulation of sporulation resulting in formation of a cellular spore (biological process, GO:0042174)
- soj: involved in, IGI with UniProtKB:P26497 PMID:8071208

negative regulation of termination of DNA-templated transcription (biological process, GO:0060567)
- glpP: involved in, IDA PMID:1809833; involved in, IDA PMID:9595668; involved in, IDA PMID:9493382

negative regulation of transcription by RNA polymerase II (biological process, GO:0000122)
- ohrR: involved in, IDA PMID:24313874; involved in, IMP PMID:11418552

negative regulation of translational initiation (biological process, GO:0045947)
- mtrB (Transcription attenuation protein MtrB): involved in, IDA PMID:9098056; involved in, IDA PMID:14702295

nitric oxide biosynthetic process (biological process, GO:0006809)
- nos (Nitric oxide synthase oxygenase): involved in, IDA PMID:11856757

nitrogen catabolite activation of transcription (biological process, GO:0090294)
- tnrA: involved in, IMP PMID:11719184

nitrogen catabolite repression of transcription (biological process, GO:0090295)
- glnA: involved in, IDA PMID:11719184

nucleotide-excision repair (biological process, GO:0006289)
- mrfA (Mitomycin repair factor A): involved in, IMP PMID:30379365
- mrfB (Mitomycin repair factor B): involved in, IMP PMID:30379365

obsolete D-amino acid biosynthetic process (biological process, GO:0046437)
- dat: involved in, ISS

oxalate metabolic process (biological process, GO:0033609)
- oxdD (Oxalate decarboxylase OxdD): involved in, IDA PMID:11546787

oxaloacetate metabolic process (biological process, GO:0006107)
- yisK: involved in, IDA PMID:38287013

peptide metabolic process (biological process, GO:0006518)
- ctpB (Carboxy-terminal processing protease CtpB): involved in, IDA PMID:24243021

peptidoglycan metabolic process (biological process, GO:0000270)
- spoIVA: involved in, IMP PMID:11160095

peptidoglycan-based cell wall biogenesis (biological process, GO:0009273)
- mreC: involved in, IMP PMID:16101995

pigment biosynthetic process (biological process, GO:0046148)
- yvmC (Cyclo(L-leucyl-L-leucyl) synthase): involved in, IDA PMID:19430487
- cypX (Pulcherriminic acid synthase): involved in, IDA PMID:20690619

plasma membrane organization (biological process, GO:0007009)
- ydjI: involved in, IMP PMID:34777311

porphyrin-containing compound biosynthetic process (biological process, GO:0006779)
- hemW: involved in, IMP PMID:10498703

positive chemotaxis (biological process, GO:0050918)
- fliM: involved in, IMP PMID:12920116
- cheC (CheY-P phosphatase CheC): involved in, IMP PMID:14749334
- mcpC: involved in, IDA PMID:23038252; involved in, IMP PMID:9353924

positive regulation of DNA-templated transcription (biological process, GO:0045893)
- spo0A: involved in, IMP PMID:18978066
- licT (Transcription antiterminator LicT): involved in, IMP PMID:12169607
- pchR: involved in, IMP PMID:27542896
- glpP: involved in, IMP PMID:4368746; involved in, IMP PMID:182672
- ccpA: involved in, IEP PMID:23123903
- degU (Transcriptional regulatory protein DegU): involved in, IMP PMID:18978066

positive regulation of acetyl-CoA biosynthesis (biological process, GO:0140390)
- acuC (NAD-independent protein lysine deacetylase): involved in, IDA PMID:16855235; involved in, IGI with UniProtKB:O07595 PMID:19136592

positive regulation of adenylate cyclase activity (biological process, GO:0045762)
- cdaR (CdaA regulatory protein CdaR): involved in, IDA PMID:23192352

positive regulation of bacterial-type flagellum assembly (biological process, GO:1902210)
- fliW: involved in, IMP PMID:21895793

positive regulation of cell division (biological process, GO:0051781)
- era: involved in, IMP PMID:12399511
- ezrA: involved in, IMP PMID:23249255

positive regulation of cell septum assembly (biological process, GO:1901893)
- spoIIM: involved in, IMP PMID:8501064

positive regulation of protein localization to plasma membrane (biological process, GO:1903078)
- ydjG (PspA localization factor YdjG): involved in, IMP PMID:34777311
- ydjI: involved in, IMP PMID:34777311
- ydjH (PspA localization factor YdjH): involved in, IMP PMID:34777311

positive regulation of rRNA processing (biological process, GO:2000234)
- rplC (Large ribosomal subunit protein uL3): involved in, IDA PMID:19154332

positive regulation of single-species biofilm formation (biological process, GO:1900192)
- sfp (4'-phosphopantetheinyl transferase Sfp): involved in, IMP PMID:21278284
- degQ (Degradation enzyme regulation protein DegQ): involved in, IMP PMID:21278284
- swrAA (Swarming motility protein SwrAA): involved in, IMP PMID:21278284
- epsC (Probable polysaccharide biosynthesis protein EpsC): involved in, IMP PMID:21278284

positive regulation of sporulation resulting in formation of a cellular spore (biological process, GO:0045881)
- spo0A: involved in, IGI with UniProtKB:O34814 PMID:18573177
- spo0J: involved in, IGI with UniProtKB:P37522 PMID:8071208
- kbaA (KinB-signaling pathway activation protein): involved in, IGI with UniProtKB:P16497 PMID:8576055
- ftsX: involved in, IGI with UniProtKB:O34814 PMID:18573177
- kinB (Sporulation kinase B): involved in, IGI with UniProtKB:P16497 PMID:8497199
- ftsE: involved in, IMP PMID:18573177

positive regulation of termination of DNA-templated transcription (biological process, GO:0060566)
- mtrB: involved in, IDA PMID:7592410

positive regulation of translation (biological process, GO:0045727)
- fliW: involved in, IMP PMID:21895793

propionate catabolic process (biological process, GO:0019543)
- citB (Aconitate hydratase A): involved in, TAS PMID:23354745
- mmgD (Citrate/2-methylcitrate synthase): involved in, ISS
- mmgE (Citrate/2-methylcitrate dehydratase): involved in, ISS

protein catabolic process (biological process, GO:0030163)
- ftsH: involved in, IDA PMID:15386101
- clpX (ATP-dependent Clp protease ATP-binding subunit ClpX): involved in, IMP PMID:17827297

protein complex oligomerization (biological process, GO:0051259)
- spoIVA: involved in, IDA PMID:19702880; involved in, IMP PMID:9922240

protein heterooligomerization (biological process, GO:0051291)
- cymR: involved in, IDA PMID:18974048

protein lipoylation (biological process, GO:0009249)
- lipL: involved in, IDA PMID:21338421; involved in, IMP PMID:21338420
- gcvH: involved in, IMP PMID:21338421
- lipA: involved in, IGI PMID:19820084
- lplJ (Lipoate-protein ligase LplJ): involved in, IDA PMID:21338420
- lipM: involved in, IMP PMID:21338420

protein modification process (biological process, GO:0036211)
- lipM: involved in, IDA PMID:20882995

protein polymerization (biological process, GO:0051258)
- spoIVA: involved in, IDA PMID:18691972; involved in, IDA PMID:23267091

protein quality control for misfolded or incompletely synthesized proteins (biological process, GO:0006515)
- pth (Peptidyl-tRNA hydrolase): involved in, IDA PMID:38183984

proteolysis (biological process, GO:0006508)
- ypwA (Carboxypeptidase 1): involved in, IDA PMID:19544567
- mcsA (Protein-arginine kinase activator protein): involved in, IMP PMID:11179229
- spoIIGA: involved in, IMP PMID:21362630; involved in, IMP PMID:18378688
- ctpB: involved in, IDA PMID:24243021

purine nucleotide biosynthetic process (biological process, GO:0006164)
- purL (Phosphoribosylformylglycinamidine synthase subunit PurL): involved in, IDA PMID:15301530

quorum sensing (biological process, GO:0009372)
- epr: involved in, IDA PMID:17666034
- vpr: involved in, IDA PMID:17666034
- aprE: involved in, IDA PMID:17666034

rRNA 3'-end processing (biological process, GO:0031125)
- rph (Ribonuclease PH): involved in, IMP PMID:19880604
- yhaM (3'-5' exoribonuclease YhaM): involved in, IMP PMID:19880604

rRNA methylation (biological process, GO:0031167)
- rlmCD (23S rRNA (uracil-C(5))-methyltransferase RlmCD): involved in, IDA PMID:21824914

rRNA processing (biological process, GO:0006364)
- mrnC (Mini-ribonuclease 3): involved in, IDA PMID:18363798
- rnmV (Ribonuclease M5): involved in, IDA PMID:402365
- rnjA: involved in, IDA PMID:17512403; involved in, IMP PMID:19880604

regulation of DNA-templated DNA replication initiation (biological process, GO:0030174)
- yabA: involved in, IMP PMID:12060778

regulation of DNA-templated transcription (biological process, GO:0006355)
- walR (Transcriptional regulatory protein WalR): involved in, IMP PMID:10878122
- hpr (DNA-binding transcriptional repressor ScoC): involved in, IMP PMID:10383984
- gltC (Transcriptional dual regulator GltC): involved in, IMP PMID:17134717
- rocR: involved in, IDA PMID:7540694
- codY: involved in, IMP PMID:19542274

regulation of bacterial-type flagellum-dependent cell motility (biological process, GO:1902021)
- fliY: involved in, IMP PMID:12920116
- fliW: involved in, IMP PMID:16936039

regulation of carbohydrate utilization (biological process, GO:0043610)
- ptsH (Phosphocarrier protein HPr): involved in, IMP PMID:8195089

regulation of cell shape (biological process, GO:0008360)
- mreC: involved in, IMP PMID:12867458; involved in, IMP PMID:15745453; involved in, IMP PMID:16101995

regulation of phosphorelay signal transduction system (biological process, GO:0070297)
- ftsX: involved in, IMP PMID:18573177
- ftsE: involved in, IMP PMID:18573177

regulation of sporulation (biological process, GO:0043937)
- gpmI (2,3-bisphosphoglycerate-independent phosphoglycerate mutase): involved in, IDA PMID:9830105
- abrB: involved in, IGI with UniProtKB:P05043 PMID:15057450
- citB: involved in, IDA PMID:16923907; involved in, IMP PMID:9393699
- spo0E (Aspartyl-phosphate phosphatase Spo0E): involved in, IGI with UniProtKB:P08874 PMID:15057450

regulation of sporulation resulting in formation of a cellular spore (biological process, GO:0042173)
- spoIIM: involved in, IDA PMID:8501064; involved in, IGI with UniProtKB:P37968 PMID:12502745

regulation of transcription from RNA polymerase II promoter by glucose (biological process, GO:0000430)
- ylxR: involved in, IMP PMID:30355672

replication fork reversal (biological process, GO:0071932)
- recG (ATP-dependent DNA helicase RecG): involved in, IDA PMID:34073022

rescue of stalled cytosolic ribosome (biological process, GO:0072344)
- pth: involved in, IDA PMID:38183984
- rqcP: involved in, IDA PMID:34255840
- vmlR: involved in, IDA PMID:30126986
- rqcP2: involved in, IMP PMID:38811035
- mutSB: involved in, IDA PMID:38177497
- rqcH: involved in, IDA PMID:33259810; involved in, IMP PMID:31155236

response to antibiotic (biological process, GO:0046677)
- vmlR: involved in, IDA PMID:30126986
- glpP: involved in, IMP PMID:4368746; involved in, IMP PMID:182672

response to cold (biological process, GO:0009409)
- cshA: involved in, IGI with UniProtKB:P54475 PMID:16352840
- cshB: involved in, IGI with UniProtKB:P96614 PMID:16352840

response to heat (biological process, GO:0009408)
- rsbX (Phosphoserine phosphatase RsbX): involved in, IEP PMID:8012595

response to hydrogen peroxide (biological process, GO:0042542)
- ohrR: involved in, IMP PMID:11418552
